Compound: PD139418
Species: Homo sapiens
Database: Probes & Drugs

Targets (4):
- TRPV1 (transient receptor potential cation channel subfamily V member 1): cellular pActivity 4.04
- TRPA1 (transient receptor potential cation channel subfamily A member 1): cellular pActivity 4.08
- FAAH (fatty acid amide hydrolase): covalent; biochemical pActivity 8.15
- MGLL (monoglyceride lipase): cellular pActivity 6.86
